Organism: Homo sapiens
Source: miEAA, miRWalk GO mature

microRNAs (27):
- hsa-miR-18a-5p
- hsa-miR-324-5p
- hsa-miR-376b-3p
- hsa-miR-24-3p
- hsa-miR-147a
- hsa-miR-197-3p
- hsa-let-7a-5p
- hsa-miR-15a-5p
- hsa-let-7c-5p
- hsa-miR-17-5p
- hsa-miR-182-5p
- hsa-miR-376a-5p
- hsa-miR-200b-3p
- hsa-miR-26b-5p
- hsa-miR-22-3p
- hsa-miR-484
- hsa-miR-376a-3p
- hsa-miR-412-3p
- hsa-miR-193b-3p
- hsa-miR-210-3p
- hsa-miR-122-5p
- hsa-miR-376c-3p
- hsa-miR-155-5p
- hsa-miR-7-5p
- hsa-miR-335-5p
- hsa-miR-652-3p
- hsa-miR-200a-3p

microRNA set: GO0038092 nodal signaling pathway
